# nuclear speck organization

Organism: Rattus norvegicus
Source: Gene Ontology annotations
Aspect: biological process
Evidence codes: ISO sequence orthology; ISS sequence or structural similarity

A process that is carried out at the cellular level which results in the assembly, arrangement of constituent parts, or disassembly of nuclear specks, a class of nuclear body in which splicing factors are localized.

Genes annotated directly (4):
- Aff2 (ALF transcription elongation factor 2): acts upstream of or within, ISO
- Dyrk3 (dual specificity tyrosine phosphorylation regulated kinase 3): involved in, ISS; ISO
- Srpk2 (SRSF protein kinase 2): involved in, ISO
- Usp50 (ubiquitin specific peptidase 50): acts upstream of or within, ISO

Identifier: GO:0035063
Synonyms: nuclear speck organisation; nuclear speckle organization
Parent terms: is a nuclear body organization
